molybdopterin synthase activity
Macaca mulatta, Gene Ontology annotations

Catalysis of the conversion of precursor Z to molybdopterin, the final step in molybdopterin biosynthesis.

Identifier: GO:0030366
Parent terms: is a sulfurtransferase activity
Aspect: molecular function
Evidence codes: IEA electronic annotation

Genes annotated directly (1):
- MOCS2 (molybdenum cofactor synthesis 2): enables, IEA | contributes to, IEA
